# TFAP2B (transcription factor AP-2 beta)

Organism: Homo sapiens
Source: ChEA3 tissue library, heart
Content: genes co-expressed with the factor in samples of this tissue

Co-expressed genes (300):
VTCN1, GABRP, BNIP5, VGLL1, CAPN6, CPA2, CYP2W1, PDX1, KRT17, UPK3A, NELL1, ENPP7, KANK4, TTR, GSTA1, PRR15L, FMO1, SERPINE3, RBP4, FGG, URAD, ATP7B, AC010970.2, RBP2, APOA4,
FGB, SPINK1, WNT10A, FGA, SLC44A4, C2orf72, MEP1A, TDO2, C1orf116, NDST3, WNT6, TNFSF15, GSTA2, SOWAHA, ATP8A2, USH1C, SLC39A5, SHH, AMN, MTND4P20, TMEM207, SFRP2, SSXP10, CDX2, MYO1A,
AGR3, WNT7B, PTCHD1, GRAMD2A, TMEM215, LRATD1, GPR101, KLF2P1, CDKN1C, NKX6-1, SLC5A12, NMBR, MYO5B, NECTIN4, PDPN, PCDHB5, EPS8L3, ERP27, OLFM3, NF1P8, NR1H4, NYNRIN, ACY3, RP11-407N17.3, SOWAHB,
ANXA13, UBD, GJB1, RP11-3L10.3, TRANK1, FXYD3, SOSTDC1, XAGE2, LAMB3, MAGEL2, RBP3, PCDHA10, LRP2, ISX, HNF4A, FAM3B, F7, NPC1L1, TMEM151A, PCDHGB4, CYP2C19, MED15P8, SNX18P2, EPS8L1, DIO1,
OR2I1, TMEM37, SYT4, EFNB2, ADAMTS19, OLFML3, APOB, VTN, SCTR, HPX, SLC34A2, PHGR1, PTGES, APOC3, VIL1, RHOU, RBBP8NL, A1CF, WNT16, SLC7A7, DIO3, SSTR3, PHYHIPL, PRAP1, ERBB3,
NPHS1, FREM2, AQP12B, NEU1, SLC26A2, LRRC1, CPZ, POTEE, SLITRK3, APOA1, POTEI, UNC93A, DLK1, STMN2, EPPK1, DPEP1, TPT1, COL14A1, PCDHA12, PCDHB2, AKR1D1, ANGPTL6, LCN9, HEPH, AGR2,
ZSWIM5P3, SELENOP, ARSI, GBA3, TMEM132C, NDUFB4P11, CLDN15, FMOD, PTPRF, MDFI, CFTR, LGALS2, LAMC2, NPW, SULT2A1, COLEC11, QPRT, KLRF2, ZNF395, POTEF, GJB2, SLITRK6, PARD6G, CFAP90, PRR5,
PCDHB18P, SEZ6L2, PCDHB19P, ERLN, NOL4L, CYP4F27P, C1QTNF6, TMPRSS6, NDN, EPSTI1, MNX1, BICDL1, LY6H, RNF128, DPP10, PCDHAC2, RP11-21I4.3, CHST13, FAR2P4, SPINT2, APOA2, ANP32B, NME8, NPNT, IGFBP5,
EPCAM, CDH1, GNRH2, AGXT2, CTPS2, PKP3, CACNA1G, ASIC2, CCDC3, CNTN6, WNT2B, SFRP1, AC243734.1, UGT3A1, RP11-195E2.1, LRRC4C, NDNF, CCKAR, PSD, SOAT2, CREB3L3, EGFL6, GPR173, IGDCC4, GLTPD2,
RPL36, COL27A1, RGPD2, SMPD3, NF1P10, NHERF4, CDHR5, GRHL2, RPL10, SFRP5, ANXA8, DUOXA2, HNRNPA0, LRRC19, PNLIPRP2, ITLN1, B4GALNT4, ARID3A, B3GNT3, COL3A1, FRZB, AFP, CLEC2A, WT1, SLIT3,
COL9A3, TBX4, XCR1, RP11-350D17.3, GPC3, CAMSAP3, TLL1, CALN1, PITX2, CLUL1, RPL22, SBSPON, SMLR1, FAR2P1, DEFB1, RPL15, BCL11B, ESRP2, CLRN3, FAM171A2, ASXL1, MTTP, GABRG3, LAMC3, GOLGA8A,
PCDHA3, CXCL14, TSPYL3, MTNR1B, RPL14, WWC1, GGT1, KHSRP, SCARB1, RPL41, CDRT4, MYRF, PLAGL1, AADACL4, DCAF7, TENM3, PON1, CYB5R2, RPL37, DLX3, BMF, MED15P9, LGSN, GLP2R, RPL27A
